Phenotype: abnormal circulating estrogen level
Species: Mus musculus
Database: Mouse Genome Informatics, Mammalian Phenotype annotations of single-gene genotypes
Description: aberration in the blood concentration of any substance that causes development of the female reproductive organs and secondary sexual characteristics
Identifier: MP:0003369
Parent terms: is a abnormal circulating hormone level
Child terms with annotated genes: increased circulating estrogen level (18); decreased circulating estrogen level (34); abnormal circulating estradiol level (44)

Genes whose perturbation gives this phenotype (1):
- Mrc1 (mannose receptor, C type 1): Mrc1<tm1Jub>/Mrc1<+> PMID:11805139

Further genes annotated to more specific terms (48):
- Abca1 (ATP-binding cassette, sub-family A member 1)
- Chst10 (carbohydrate sulfotransferase 10)
- Clock (clock circadian regulator)
- Cmklr2 (chemerin chemokine-like receptor 2)
- Cnr1 (cannabinoid receptor 1)
- Cpeb3 (cytoplasmic polyadenylation element binding protein 3)
- Crybb2 (crystallin, beta B2)
- Cyp19a1 (cytochrome P450, family 19, subfamily a, polypeptide 1)
- Cyp2j5 (cytochrome P450, family 2, subfamily j, polypeptide 5)
- Ddr2 (discoidin domain receptor family, member 2)
- Drd2 (dopamine receptor D2)
- Esr1 (estrogen receptor 1 (alpha))
- Fshr (follicle stimulating hormone receptor)
- Gata4 (GATA binding protein 4)
- Ggt1 (gamma-glutamyltransferase 1)
- Ghr (growth hormone receptor)
- Gnrh1 (gonadotropin releasing hormone 1)
- Gnrhr (gonadotropin releasing hormone receptor)
- Gprc6a (G protein-coupled receptor, family C, group 6, member A)
- Hoxa5 (homeobox A5)
- Inha (inhibin alpha)
- Inhba (inhibin beta-A)
- Irs2 (insulin receptor substrate 2)
- Kdm3b (KDM3B lysine (K)-specific demethylase 3B)
- Kdm5b (lysine demethylase 5B)
- Kiss1 (KiSS-1 metastasis-suppressor)
- Kiss1r (KISS1 receptor)
- Lhb (luteinizing hormone beta)
- Lhcgr (luteinizing hormone/choriogonadotropin receptor)
- Lhx9 (LIM homeobox protein 9)
- Ncoa1 (nuclear receptor coactivator 1)
- Ncoa3 (nuclear receptor coactivator 3)
- Nos2 (nitric oxide synthase 2, inducible)
- Nos3 (nitric oxide synthase 3, endothelial cell)
- Nr1h3 (nuclear receptor subfamily 1, group H, member 3)
- Nr2c2 (nuclear receptor subfamily 2, group C, member 2)
- Nsmf (NMDA receptor synaptonuclear signaling and neuronal migration factor)
- Pappa (pregnancy-associated plasma protein A)
- Prl (prolactin)
- Prlr (prolactin receptor)
- Safb (scaffold attachment factor B)
- Sgpl1 (sphingosine phosphate lyase 1)
- Sult1e1 (sulfotransferase family 1E, member 1)
- Timp1 (tissue inhibitor of metalloproteinase 1)
- Tiparp (TCDD-inducible poly(ADP-ribose) polymerase)
- Tmco1 (transmembrane and coiled-coil domains 1)
- Uchl1 (ubiquitin carboxy-terminal hydrolase L1)
- Vps54 (VPS54 GARP complex subunit)
